Organism: Homo sapiens
Source: Enrichr library Rummagene signatures
Set type: gene sets mined from supplementary tables of open-access papers
Resource: https://rummagene.com/

Labelled up (107):
ABHD2 ADAMTS6 ADRB1 AFF3 AGO1 AKAP6 ANKFY1 AQP1 ARHGAP24 ARHGEF26 ATXN7L3 AXIN2 BACH2 BAHD1 BEND4 BICRAL BRWD1 CALM2 CAMK2G CAV1 CCDC178 CCER1 CCNG2 CDH2 CELF2
CLASP1 CNOT2 CPLX2 CREB5 CREBL2 CTNND2 DENND10 DENND10P1 DGCR2 DLG3 DYNC1I1 DYRK1A EBF1 EIF2AK3 FAM53C FAXC GARRE1 GNRHR GRHL1 GRIA1 H2AJ HAUS6 HCAR2 HCAR3 HIPK1
HIPK2 HNRNPA3 HS3ST1 HYCC2 IP6K1 JARID2 KCNAB1 LPIN2 LRATD1 LRRTM2 MAFK METAP2 MEX3C MIER3 NEO1 NFIB NHLH2 NIPBL NPAT NTRK2 NUP153 NUP50 OLFML2B PALM2AKAP2 PIK3C2A
PLAGL2 POLH PPP1R11 PRKCE PSD3 PTCH1 PURB QTRT2 REPS2 RTKN2 S1PR3 SCN3A SEMA6A SH2B3 SLC17A8 SLC38A2 SLITRK5 SPTY2D1 SYT11 TEAD1 THRB TLK2 TMEM182 TMEM242 WASF3
ZBTB21 ZBTB40 ZC3H10 ZCRB1 ZFP36L1 ZNF697 ZNF880

Gene list: PMC2896697-425939.f1.xls-UP-hsa-mir-1246
Study: PMC2896697
